Organism: Mus musculus
Source: Enrichr library TRRUST Transcription Factors 2019
Set type: curated targets of a transcription factor
Resource: https://www.grnpedia.org/trrust/

Genes (9):
- Socs3 (suppressor of cytokine signaling 3)
- Gfi1b (growth factor independent 1B)
- Meis1 (Meis homeobox 1)
- Socs1 (suppressor of cytokine signaling 1)
- Rag2 (recombination activating gene 2)
- Rcor2 (REST corepressor 2)
- Rag1 (recombination activating 1)
- Elf4 (E74 like ETS transcription factor 4)
- Gfi1 (growth factor independent 1 transcription repressor)

Set: GFI1B mouse
